# GOCC_OTHER_ORGANISM_PART

Organism: Homo sapiens
Source: MSigDB 2026.2.Hs, GO cellular component

other organism part

Members (35):
- C5 (complement C5)
- FCN2 (ficolin 2)
- MARCHF8 (membrane associated ring-CH-type finger 8)
- C1S (complement C1s)
- C8G (complement C8 gamma chain)
- MASP1 (MBL associated serine protease 1)
- C6 (complement C6)
- KPNA2 (karyopherin subunit alpha 2)
- CD209 (CD209 molecule)
- C1QA (complement C1q A chain)
- CFH (complement factor H)
- C1QB (complement C1q B chain)
- C1R (complement C1r)
- NMT2 (N-myristoyltransferase 2)
- C4B (complement C4B (Chido/Rodgers blood group))
- IFIT1 (interferon induced protein with tetratricopeptide repeats 1)
- FCN1 (ficolin 1)
- C4A (complement C4A (Chido/Rodgers blood group))
- C9 (complement C9)
- C1QC (complement C1q C chain)
- DYNLT1 (dynein light chain Tctex-type 1)
- GZMK (granzyme K)
- GBP1 (guanylate binding protein 1)
- MBL2 (mannose binding lectin 2)
- C8A (complement C8 alpha chain)
- CFB (complement factor B)
- C3 (complement C3)
- GBP5 (guanylate binding protein 5)
- CLEC4M (C-type lectin domain family 4 member M)
- KPNA6 (karyopherin subunit alpha 6)
- FCN3 (ficolin 3)
- C8B (complement C8 beta chain)
- MASP2 (MBL associated serine protease 2)
- C7 (complement C7)
- C2 (complement C2)

Exact source: GO:0044217
